Organism: Drosophila melanogaster
Source: Gene Ontology annotations
Aspect: biological process
Evidence codes: IMP mutant phenotype

Genes annotated directly (3):
- Sema2a (Semaphorin 2a): involved in, IMP PMID:8269517
- ppk28 (pickpocket 28): involved in, IMP PMID:20364123
- ITP (Ion transport peptide): involved in, IMP PMID:30138334

GO term: drinking behavior
The specific behavior of an organism relating to the intake of liquids, especially water.
Identifier: GO:0042756
Synonyms: drinking behaviour
Parent terms: is a feeding behavior
